Gene set: Prolonged QRS Complex Duration MP:0010392
Species: Mus musculus
Database: Enrichr library MGI Mammalian Phenotype Level 4 2024
Set type: genes associated with a phenotype
Resource: http://www.informatics.jax.org/

Genes (63):
Hopx Pcdhb4 Lmna Asxl2 Dsg2 Nsun5 Setd2 Ldb3 Thra Svep1 Gatm Idua Plce1 Eva1a Pcm1 Irx3 Nos1ap Fbrsl1 Pitx2 Gria2 Psd3 Rangrf Pierce2 Cct3 Vcl
Mxd4 Dusp11 Scn5a Gja5 Dmd Zfp280d Gba1 Nalf1 Ntf5 Esrrg Slc41a2 Cap2 Dsp Scube3 Lep Ino80 Gde1 Gsk3a Gtf2h3 Tbx3 Fbxo42 Homer2 Tbx5 Lemd2 Vegfa
Syne1 Gja1 Rbm20 Chrdl1 Nkx2-5 Mir1a-2 Mylk3 Hif1an Kcnq1 Ing5 Klf16 Calm1 Foxo3
